Cell type: Schwann cells, Pancreas
Species: Homo sapiens
Database: singleCellBase
Papers: Single-Nucleus and In Situ RNA-Sequencing Reveal Cell Topographies in the Human Pancreas
Tissue: Pancreas

Markers, PMID 33212097 (13):
CDH19, COL4A1, COL4A2, CRYAB, ITGA1, LAMB1, NEGR1, PDGFRB, PMP22, S100B, SCN7A, SPARCL1, ZEB2
